# inviable after spore germination, without cell division, cell cycle arrest with replicated DNA

Organism: Schizosaccharomyces pombe
Source: PomBase single-locus phenotype annotations

A phenotype in which a spore germinates to produce a cell that enters the cell cycle but then undergoes cell cycle arrest with replicated DNA, and eventually dies.

Genes whose perturbation gives this phenotype (6):
- mcm2 (MCM DNA helicase complex subunit Mcm2): mcm2delta::his3+ (disruption, Null, Flow cytometry data) PMID:9914167
- mcm3 (MCM DNA helicase complex subunit Mcm3): mcm3delta::his3+ (disruption, Null, Flow cytometry data) PMID:9705504
- mcm4 (MCM DNA helicase complex subunit Mcm4): mcm4delta::his3+ (disruption, Null, Flow cytometry data) PMID:9914167
- mcm5 (MCM DNA helicase complex subunit Mcm5): mcm5delta::his3+ (disruption, Null, Flow cytometry data) PMID:9914167
- mcm6 (MCM DNA helicase complex subunit Mcm6): mcm6delta::his3+ (disruption, Null, Flow cytometry data) PMID:9914167
- noc3 (Noc2p-Noc3p complex subunit Noc3): noc3delta (deletion, Flow cytometry data) PMID:18606828

Identifier: FYPO:0001385
Synonyms: inviable following spore germination, without cell division, cell cycle arrest with replicated DNA; inviable germinated spore, without cell division, cell cycle arrest with replicated DNA; lethal after spore germination, without cell division, cell cycle arrest with replicated DNA
Parent terms: is a abnormal mitotic cell cycle arrest with replicated DNA; is a inviable after spore germination, without cell division, cell cycle arrest
